# PMC5467493-MOL2-11-696-s010.xlsx-Supp Table 6-Supplemental Table 6 The Complete List Of Genes That Are Up-Regulated By p53-R273H In Comparison To Control And Are Not Bound By 273H INDIRECT Targets

Organism: Homo sapiens
Source: Enrichr library Rummagene signatures
Set type: gene sets mined from supplementary tables of open-access papers
Resource: https://rummagene.com/

Labelled up (1787):
ZNF326 GPHRB LIPE PMM2 ZWINT NME7 TGDS HNRNPAB ACOT7 MYRIP N4BP3 NIPSNAP3A OCLN MAPDA SLFN5 BEND7 FAM43B ITGB4 PLEKHA7 IL7R HPRT1 ILF2 DPY19L3 RCSD1 NQO2
NECTIN2 NUCKS1 TDRKH DDX52 PCBP2 ACSL4 MYZAP ENOX2 ORC1 SHE LYRM7 TRAF4 SYBU STN1 PHLDA2 NARS2 SCARF2 MFN2 ATP1A1 PIR RBKS AMMECR1 ZNF280B COL4A2 PITX1
PLCG2 CDC42EP1 TMEM59L PSMA5 MAPK8 PYCR2 CDCA2 CTNNBIP1 PPP1R15A TRAP1 PPP1R2 FOSL2 ECD FOXB1 MYL12B PTPN20 USP11 AK5 TM6SF1 CDH2 ZNF22 GSX2 MBP PSRC1 FBXO4
TTK PTS LHFPL6 MATN3 TRIM38 CDK8 EXOSC3 SPAG5 SGTB GJC1 SH3BP5 MRPL50 MORC4 CREB3L2 SLC25A15 CXCR4 SESN3 SNTB1 VPS13A CCDC149 PRKRA BACH2 CTSV HELT NKX6-1
DNMBP HORMAD1 RAB20 RANGAP1 GPC5 RUMY2 PER3 ERAL1 SH3BGRL2 BOD1 CPAP RCAN2 MOB3B FLI1 COG3 TCF24 HACD1 SPC25 CREB5 SCARA3 LMOD1 RORA BUB1 C1GALT1 H1-10
U2AF1 MYL12A MED12L HSPG2 CCDC126 TET1 SPRTN GALE CCNH BMP2 NRAS UPP1 ANKRD33B PPME1 ZYG11B GAB4 ZMYND12 CHST2 PLK1 CLEC16A SLIRP RUSC2 DOCK2 VRK1 ZNF385C
MMP19 SLX9 LGALSL HNRNPA1L3 MICU1 KLHL9 CCSER1 ATP11B BUB1B DACH2 TERB1 STOX2 AUH SPTBN2 TTC39B UGT3A2 LYPD5 FAM181B VEPH1 TPM1 C1QTNF9B UFD1 AEN RAB12 CHAC2
GBX1 CATSPER1 LAT2 CHRNA9 TTC4 KIF23 SLC2A1 MAGEL2 LAMB3 AGRN PRPSAP2 MZT1 KBTBD8 SLC45A3 RPP30 ABCC12 MBNL3 UTP6 PPP2R5C BZW2 HOXB13 TTC39A RUVBL2 ZNF382 ITGA5
EFEMP1 GRK5 KIF18A CCAR1 CBL MIOS FNDC4 JPH1 CCSAP MSRB2 STC2 ARHGDIB PRKAG1 CCDC9B SIPA1L2 SH3GLB1 MEIS3P2 NDUFAF2 ALOX5AP ENTPD1 ASAP2 FOXN3 NCKAP5 HAUS2 LONRF3
EEF1AKMT1 XRRA1 SNX24 HINT3 ASB9 SNAPC5 ZNF518A PRPS1 COL12A1 FLNC CSRNP2 G6PD SIRAL2 AFAP1L1 ATG4A SPIRE1 TSPAN7 RNF216 GPR157 CHAC1 SLC7A5 RTCA NCAPH LRRIQ3 ABTB2
CASK ARHGAP26 CPNE4 TRABD2B NUAK2 SHC1 BORA CPNE8 LIG3 SPECC1L PURA SLC35G1 RCAN3 LAMP3 ACSS1 TTC9 METTL5 COP1 CYP39A1 EXOC6 LRCH2 PTTG3P SLC41A1 USP41P SMARCA1
OPHN1 AREG CDC6 TNC TAF9B PHF14 QKI GARRE1 AUNIP PAPPA2 ITPRIP TIPIN STK32A SLC1A4 CYP1B1 CEP135 TRAPPC6A IGSF9 CCDC34 PFDN2 GPC2 ITPR1 CEMIP2 TGFBR1 NANS
AKNA FAM120C PYROXD1 CCNA1 RFC3 GADD45A GSTO2 XPR1 IL34 B4GALT1 SNCG CCN1 SNRPA CACNA1F COL24A1 SRGAP2 AQR SLC1A5 LARP6 ABHD17C FSTL1 BID FSBP PPA1 KLRC2
PTEN GATA3 RAB17 NRN1 HBEGF CYSTM1 FEM1B HDAC7 GPR4 ASS1 SGPL1 UGCG RGS2 TAC1 ENAH TRIB3 SLC35F3 MCM8 TMEM147 CD74 ELAC1 CPT2 SPHK1 CNIH4 SSU72
ZWILCH SLC22A15 GCNT1 LAMA1 RRAGD JAZF1 ANLN NUP58 RNMT DR1 BAMBI ARPC5 BOLA3 MAEL ING1 SPTLC3 GRPEL2 MID1 INCENP GALNT2 CDR2 CCSER2 PGD FMN2 ESRP1
RHNO1 APOE MAP2K3 VMA21 VSTM4 NSFL1C ISL1 GPATCH2 ZNF286A MPHOSPH6 NKX2-4 LOXL2 AKAP7 EDDM3A ZNF146 ACMSD PLEKHH2 GSK3A EIF4E3 SPSB1 DNAJA3 ANGPT1 GTF2H2C YES1 CYP1A1
NOP10 OGDH MARCHF1 SLC22A23 SHROOM1 FBN2 RAB42 PLAAT3 DIAPH3 CEP120 SIMC1 ZNF592 ADORA1 RBP7 LVRN GDA TAS2R38 MBNL2 MEGF8 MAP1B MAPK6 MMS22L LOXL4 POLR2A KDM7A
CASP9 ALDH18A1 TIMM23 STAC GMPS FASTKD1 WDR62 CKAP5 GTF2A2 H3-3A GTF2H2C_2 RNASEH2A REPS2 MRO UQCC3 WDFY2 NRIP3 EPAS1 TNFRSF11B EDARADD PSENEN RAD51C GTF2H2 BRCA2 EMB
RBPMS2 PDHX DDX21 CDC45 CKS1B PSORS1C2 PAQR5 ERCC2 OR2A4 SLC67A1 GTPBP2 SMTN FHL2 DMPK RAC1 CEP57L1 PSMC3 DSG2 SESN2 DNM3 PRC1 JPH4 BLOC1S5 CENPW IGFBP3
RABGGTB USP27X PRDM5 CRHR1 DBF4 ACSBG1 TYSND1 CD96 CPSF2 MMP10 RNLS PTGR1 GPHRA PLAC8 CORO2B EXOSC8 ZBTB7C WWOX SDE2 ASPM TAFA4 CRIPT LRRN1 MID1IP1 PIF1
CLMN MAD2L1 CHST11 IFIT3 PLEK2 DPPA3 SGCG TNFAIP2 ENTREP1 SMG9 BMS1 PROSER2 ZNF275 VAMP7 DTNA SDC4 GFPT2 ZNF566 PLAAT1 PACSIN2 BTF3L4 RNASE2 AMPD3 PHF6 DUSP15
CAMTA1 CAMK4 ANXA2P2 SPPL2A DMTN NUDT1 PTPRU MARCHF5 AIFM2 GLYCTK NKX2-3 ZNF697 SPEG ACTN1 EEPD1 HOXB9 NHSL1 ITGA3 INPP1 TAGLN3 ZBTB8B LINC02210-CRHR1 RASGRP3 OLFML2B DNAJC1
SAR1B FOSL1 TMSB4X SH3GL3 USP44 SKA1 CEP85L KCTD16 PCK2 NFIL3 PCLAF HK1 MOXD1 SLC25A17 PARVG SMCHD1 KIF4B MIS18A PTX3 POLR3C H1-0 ABHD5 PKD1L2 FAH JOSD1
HMGA1 ZNF503 MOSPD1 GDPD1 RNF2 SIM2 WRAP73 CYTH3 PHGDH SHMT2 MCTS1 SELENOS STX17 TUBB2B EVA1C ST6GALNAC3 DRG2 RNF115 ELF4 CYTH4 ARHGEF4 TEKT2 CLDN10 CDKL4 SNRPD2
RANBP1 SLCO1B3 RAB33A TMEFF1 TIMM10 SIAH2 SH3RF1 WT1 LMO4 PSME4 NUF2 CCT8 MRPS18A MRPL17 DAB2 PDXK PDRG1 RND2 PCBD2 PINX1 CTPS1 CCDC138 SENP1 FLNA LY75-CD302
PPM1G PRR11 EGFLAM LPIN2 ADAMTS15 IQGAP3 SLCO2A1 DSP ARL3 PAPSS2 ZCCHC24 IGSF11 AKIRIN2 MAMLD1 PEA15 PDGFA FDX1 PTBP3 IREB2 GOT1 BCAS2 PREX1 CEBPB GSDMD ROPN1L
BEX4 RTN4IP1 PTHLH LIN7C GALNT6 HS3ST3A1 TAX1BP1 ANXA1 LPAR1 PLEKHA5 REST RMI1 PGM2L1 BCL2L12 ABCG2 RAD18 ZBBX EML5 CDC25A CENPE SLC5A1 PM20D1 ANKS6 RRAS2 HHEX
ADGRG6 LBH PTCD2 KDM6A COX18 RABEPK ARHGAP25 MRPS16 ROR2 TNKS2 LDLRAD3 DGKE SALL3 NYNRIN SH3RF3 NEFL CDC25C SNX5 AMOT PANK3 NINJ1 SP100 CCZ1B ASF1A DDIAS
XRCC4 PSMD14 PIGO RIOK3 RPAP2 SAA1 DCLRE1B DYRK3 GTF2B UTP15 NUDT10 IGF2BP1 ERO1B MYBL2 KRT18 CRPPA GSKIP ERN1 MCAM ELL2 ABCC1 ADARB1 DEPDC1B CCDC68 BCKDHA
MFSD2A SNRPB ARHGEF10L EIF1B GAB2 RBM20 MAP10 SIPA1L3 METRNL PJA1 TNFRSF10A TMC1 STXBP2 CA2 TFE3 FAAP24 CAPN2 PROKR1 GCOM1 ISOC1 NFKBIB TSNAX MTCL1 THEM4 JUP
LRP8 MAP6 LYSMD4 AGPS MTURN ARL4D IDH1 PLK3 CRACD TRAIP RASGRP1 NAALAD2 KRT78 ANPEP BMP2K PFKP S100A16 TMEM255A PLEKHO1 AHSG FBXW4 FGF2 BEST1 HIPK2 SLC20A1
MDFI LRP5 ANP32D RUMY1 THSD1 OLIG2 SERPINB8 OXCT1 CNR2 FAM168B BTBD19 FURIN LRRC14B COLEC12 PDCD2L SIRT1 LEAP2 RIPK2 CLGN AP4E1 CCDC15 ADCY4 INTS11 DCHS1 CASP8
GTF2A1 NES NUP210 NHSL2 PTTG1 TRIO GRIA3 BNC1 P2RY2 BTBD8 RTKN2 SPOCD1 LYAR NUDT19 PTAR1 DNAJC24 DNHD1 LIN28B CCDC69 RBBP8 RADX STX11 RAX CEP128 HSPB3
NOL8 FAM20B DENND2C SLK ABITRAM RPA3 ENDOD1 EHHADH GGCT BPNT1 TUFT1 ATRNL1 SLC48A1 RNASE1 XBP1 GLRX R3HDM4 FAM135A NIBAN1 RSKR INTS6L AIMP2 CYP2S1 BEX1 SLC38A1
DHRS2 DIMT1 PKP2 COTL1 SLX4 SESTD1 DDX50 RHBDL3 UBASH3B AVL9 ARL5B NEDD4L FUT1 NPAS1 GLI3 TIMM23B DNAJB12 PARVA KIF21B POLR2M TNFRSF12A TNFRSF10B RANBP2 SNRNP48 MTMR6
CCL18 TWF1 EIF6 HADH OSBPL6 ANKH PRSS35 CFAP92 MICAL2 ST8SIA6 WAPL MTSS1 CHST4 FAM86B2 SPINDOC DESI1 ZC3H14 HTATIP2 CHIC2 FBLN5 NCF2 GCNT2 SLF1 SDHAF3 DMAC2
CCZ1 TMEM14C RAP1A RNASE3 TPMT SLC18B1 REXO2 SLC40A1 GORASP2 NRIP1 SHROOM3 MED8 PRICKLE2 ZSWIM6 LGALS3 NALCN ZNF281 IGFBP2 ETV4 SASS6 SACS CHUK ZFAND6 PIM1 TBPL1
RPS27L RBM41 WIPI1 EGLN1 VASP ZMIZ2 KCND3 PPP2R2B GTF2H3 CEACAM19 ANXA2 SELENOI EZR MSI1 TCOF1 AGTPBP1 NUSAP1 FRY FAM149B1 KCTD13 LIF BLVRA ARIH2 GPN3 LDLR
BICC1 HLCS ACER3 STK24 GOLM1 COX6B1 CFAP58 RHOBTB3 ARX DLAT EDDM3B PDGFRA PAICS HECW2 CALCA TBC1D30 DHX32 XPNPEP3 TSPAN6 SOWAHA MRPS12 ATP2A2 PSMC1 SACK1G PDE2A
SRP72 SPAG1 CUTC KCTD15 PPM1B CKS2 GSTO1 TDP1 COQ5 FBLL1 JCAD GSR TLCD4 MITF EBNA1BP2 TSTD2 TNFRSF10D NHS SLC35D2 NPM3 SMIM13 CYCS ANXA7 HAX1 STARD8
EMILIN2 TP53BP2 IPO5 SMARCA2 IL1RAP KCNT2 EID3 PAG1 HENMT1 SLC9A1 INTS6 CADM4 NDUFAF4 ERCC6L ARL14EP HNRNPA1L2 IRAK4 KRT80 USH1C FADD PDCD11 CC2D2B CX3CR1 CNTFR IL20RB
LTBP1 ZNF112 GNB1L EMC7 FTSJ1 AATF PTPMT1 NUDT15 GNG12 KCTD20 ANGPT4 CHCHD4 CCL3 AFAP1L2 KIF27 LRRC49 ATG101 EAF2 BHLHE40 DKC1 FYN NKX2-5 IL22RA1 TAF12 UBQLN1
FAM110D CLDN3 RAB40B MICALL1 FIP1L1 SLC25A33 TRNP1 SLC28A3 HROB BCL6 NIFK KLHDC7B ZNF280C DOK3 PRRC2C ADAMTS12 BLM ACTA2 GRAMD2A FAM220BP SMG7 ZNF296 TANK LACC1 MPPED2
PTPRG LIN37 EPHA2 GLUD2 F3 KLHL33 TLR2 SEC61B ZYG11A MDGA2 SH3RF2 PRMT3 SRBD1 SCNN1A FGD6 TJP1 TBC1D10A TAMALIN FGF21 MAFF TBC1D12 CAVIN1 SLTM LANCL3 PMM1
ZSCAN10 EPHB6 ZNF853 HOOK1 DUSP2 BTBD10 SLCO1B7 RRP12 TMEM14DP PRR15 ME1 ZPR1 ITGBL1 SLC6A9 PUS7L MYO5B RASGRF1 MTERF1 RAD51 TTC7B OSTF1 RFXAP LACTB POU6F2 PSMD11
MUC19 PLAT SMOX RHCE CCT2 RGS3 HDDC3 SLC6A15 SERPINE2 HCN4 AP1M2 H2AZ2 DHCR24 PSMA1 NOSIP PTGFRN ARF1 CRYGC UBE2S EHD4 ZSCAN29 PTPDC1 NIPAL1 URI1 ENPP2
HOXA1 MPP7 KCNK15 TAF15 C2CD3 NDRG1 UGT3A1 SRXN1 PRKCA MGLL DAGLB PRKACB CCDC178 MACF1 MILR1 H3-5 FTCD PCNX2 DMBX1 YAF2 NANOS1 SERPINB9 FAM81B MAD1L1 SNAP29
PRKAB2 SLCO1A2 PCDH19 LAMTOR2 UBL3 FRA10AC1 DUSP4 LY75 SPESP1 ZUP1 USP18 CGNL1 DDIT3 TTC27 TIMM44 CHP1 CERS5 NNT LRRC28 GRK3 GLUL ZNF609 POLR3K MAML2 NSUN7
CYP20A1 DRP2 NCBP1 PGBD5 SUPV3L1 MAP7D3 POLR1G ARNT2 MTF2 SLC25A28 GLI2 CARD10 STK40 DDIT4 WDR74 PCSK5 CCDC181 CARS1 SLC25A25 ADRB1 HARBI1 KIF5C COL9A2 GLRX3 MTUS2
CDKN1A DCUN1D5 PIK3AP1 ZNRF2 PPP1R16B LYRM1 FBXL18 CCL3L3 DOP1B GART ANXA3 PSPH COBLL1 SGO1 HNRNPH3 AJUBA NDST1 MAPKAPK2 PPP1R2B HAUS1 NEDD1 SFRP1 NRG1 ESCO2 PSMG1
LAMA2 CENPP TMEM14B LPAR3 CALHM4 OGFRL1 COL16A1 CCDC59 UCHL3 TMEM41B NID1 NMRK1 TSHZ2 MOV10L1 GUF1 CMIP PRKCD CRIM1 SYT12 NFKBIE MLLT11 DDX3Y MEIS3P1 CLTRN PSMB8
NOLC1 TULP2 GLP2R POLD2 DCLK3 CCL3L1 DLGAP5 MEIS3 LSR MYO6 CCNJ RFTN1 RUMY3 MIIP DNAJC12 ZNF750 ANAPC4 GBP1 RELB EXOSC1 SLC30A3 GTF2F2 ADPRM ZNF45 PGM3
FABP5P3 NTN1 IL2RG SCN9A PPL CMSS1 PPIL6 MRPS24 CORO2A LCOR YIPF4 CD274 ANAPC11 ZFR TNFRSF10C CCT5 PP2D1 PAM16 SLC43A1 TIPARP AXIN1 KLF5 DGKH ADPRH HPS5
CIAO2A WDR26 APBB2 SECISBP2 MMD PTTG2 RAB3IP ENTPD7 AFG3L2 ALDH9A1 DDR2 ARHGAP20 PSMD13 OR2A7 TMEM163 LCP1 MARK1 KYNU ALG13 MEIOC BTRC EIF3M TMEM216 CLPX SHOC1
LIPT2 PUM3 WIPF1 GPI ZNF286B FABP5 DPYS GHITM BOD1L2 PPP1R1C SHKBP1 MSANTD3-TMEFF1 SEH1L RNASEH2B MESP2 CHRNA7 DOCK8 HOXC13 LMO2 CDIP1 EXPH5 BLMH ODR4 CEP76 RFC4
DMWD TTC9C C1QTNF9 PLCH1 SERINC2 CGGBP1 PCGF5 KRABD5 ACP6 SERPINE1 CNTRL RFESD PPHLN1 ANP32E CLCN5 LONRF2 TMEM38B MYCBPAP EEF2KMT CENPL CEP104 CCR4 RPS19 HNRNPA1 KCNH1
SELPLG ZNF711 RAP2A PRKAR2A ASGR1 HAPSTR1 PPP1R2P1 SAMD9L DOCK11 CHST15 NEIL3 FBLIM1 ASNS ISG15 PHC2 STARD4 FAS PROSER1 IDH3A RFK TRIM44 APLF CBR4 TMC7 DEPDC7
TMOD3 TMEM62 PPAT UCP2 B4GALNT3 GALNT18 PALM2AKAP2 CCNF MRPL20 TP53 LSM12 IFT46 MTHFS ARHGAP24 FHAD1 SWT1 DLL3 OR3A1 FAM220A HDX GPR137B HMMR FLVCR2 SNAPC1 GBP3
RBPMS ESPL1 RBAK FMO4 CHRFAM7A CCNB3 LSM11 DSC2 CWF19L1 THNSL2 CTH RCC2 HMOX2 PLCL2 SFXN1 ITPKC SLC31A1 CCN2 FHIT EAF1 CHAMP1 KIF14 MAMDC2 LBX2 TTC13
FLNB SLC7A11 EDEM1 STON2 KCNS3 PRDM1 SHMT1 PRDX6 RUMY4 PELI2 RPUSD3 RAB38 PLCB4 KLC3 MAP3K1 GSDME FAM86B1 NHSL3 PRMT6 RBM24 CDK15 CEP170B SPINK2 BLOC1S3 GFPT1
TUBE1 NSMCE3 OTOP1 TCN2 SLC10A4 NKAP MTX2 SH3TC1 SPN ULBP1 PHACTR1 USP31 ARHGEF5 HECTD2 MMP7 TMEM61 NLRP2 FAM149A MEST CCDC82 NUDT11 TMEM25 NIPSNAP3B PSAT1 LIN9
ARF3 ZNF488 STK17B SUPT20H ADAMTS9 CMC4 HIC2 ATG4C ITPKA BEX2 LASP1 RAB40A POP7 SNX11 MYO1D QPCT MYCLP1 MFAP2 LAYN IKBKE MRPL39 SH3BP1 PNO1 PTGIS UTP14C
CSTF2 ASRGL1 ZNF383 PLCD3 ALAS1 GLUD1 IRF5 CHRNB4 ARHGAP23 UTP14A TIPE3 NUDT17 PLEKHG1 APIP RASL11B RAB40AL ARHGAP10 MPZL1 HCK BYSL PPM1E FLAD1 EFCAB11 GRK4 CACHD1
ATG13 GCAT PRR13 CECR2 TJP2 GGN NDC80 TAGLN2 VANGL1 AURKA KLRC4 MRPS10 FRAS1 ALDH1A2 ANKRD27 TKT STX3 LEO1 CSGALNACT2 DRAP1 NRP2 PSMA4 NEK3 TIMM9 RPF1
SLC7A1 SLCO1B1 NIT1 GNPAT STIL GABBR2 MYO5C DHRS7B AIFM3 STK33 SOWAHC PLGRKT SERTAD1 ULBP3 HYPK ACAT2 DTD1 ZNF526 KRT7 DENND2A GPR87 PPP4R3C BLVRB MYPN DUSP14
OR8D1 POLR2I XRCC1 CCDC18 TXNRD1 RNASEL PRELID2 SHB FAM221A IL6R STK26 PAQR6 CASZ1 DNAJC6 CADM2 GBP2 SAA2 NUP62CL TMEM201 NOCT CD55 EPHB2 GFRA1 CENPH FAM110B
F11R SAMD8 CCDC28A RAB3GAP2 LYPLAL1 ERMARD MYCL EFCAB10 NHLRC2 IL12A DUSP23 USP7 CTNNAL1 DYSF SAE1 RAB39B NXT1 IRGQ BDKRB2 ARID3B DENR ALPK2 BDKRB1 SCAF4 USP54
OXNAD1 ALPK1 CSRP1 FST LGR6 NPL PTPRM PIBF1 GPR85 PSTPIP2 ARHGEF6 ATP5MC3 SMAP2 NFE2L2 GALC MGST1 TIMM17A RUBCNL COL2A1 SGO2 GFI1 DDI2 FAM222B CDS1 CDK1
ZNF106 EIF2B3 MKI67 PVR KRT33A NPC1 CHCHD6 YARS1 MAST4 PLEKHA4 ARAP2 LRATD2 CCDC50 ITIH5 XK OBI1 SLC35A3 MOCOS SPDL1 CYB5R4 KISS1 TTBK1 KRT79 SLC4A4 TMEM232
KPNA3 KIF4A PPP2R1B FHL1 LETM2 G0S2 SCHIP1 CKAP2 TMEM14EP ARHGAP42 ANKRD1 NLRP7 PCED1B ABCC4 FAM107B BATF3 CD302 GMDS CTSL ASCC1 FRMPD3 UBE2D2 STRA8 ABCA4 SYDE2
TMEM11 WNK3 KCNJ14 RNF24 PARK7 TSPAN5 SKA3 ASPHD2 RTN4 CLIP4 IPO7 STARD3NL MPP1 FZD9 ULBP2 FHL3 RHD MTHFD2 IGFBP6 BARHL2 XPO6 SLC12A6 RASAL2 ATAD1 AMOTL1
TICRR GDF15 TMTC1 EIF3J EEF1E1 ATF3 POLR2D ZNF185 RRP15 CCDC186 METTL8 INAVA

Study: PMC5467493
